MPO Gene-Phenotype Associations
Organism: Mus musculus (genes given as human orthologs)
Source: Harmonizome
observed phenotypes of transgenic mice collected from mouse phenotyping studies

## absent hippocampus ca3 region
Genes: NFIB

## increased trophectoderm apoptosis
increase in the number of trophectoderm cells undergoing programmed cell death (Mammalian Phenotype Ontology, MP_0012119)
Genes: CDH1, CDX2, SMARCA5, SMARCB1

## matted coat
coat hairs sticks together to form clumps and does not lie flat (Mammalian Phenotype Ontology, MP_0003846)
Genes: FGF7, LIPH, PKP3, SCD, TMEM79, ZDHHC21

## abnormal kidney interlobular artery morphology
any structural anomaly of the branches of the arcuate arteries of the kidney that radiate outward throught the renal columns and supply the glomeruli (Mammalian Phenotype Ontology, MP_0011316)
Genes: AGT, AGTR1, REN, VEGFA, WT1

## rete testis obstruction
any impediment or blockage of the network of canals at the termination of the straight tubules in the mediastinum testis (Mammalian Phenotype Ontology, MP_0006417)
Genes: LGR4, NR0B1

## blind uterus
presence of a female muscular organ of gestation that ends in a blind segment or sac and does not communicate with the cervix or vagina (Mammalian Phenotype Ontology, MP_0009084)
Genes: DACT1, DLG1

## glomerulus hemorrhage
bleeding in the renal glomerulus (Mammalian Phenotype Ontology, MP_0011437)
Genes: COL4A3, CRIM1, FOXC2, GPR4, PDGFRB

## increased erythrocyte magnesium level
increase in the amount in red blood cells of magnesium (Mammalian Phenotype Ontology, MP_0012368)
Genes: XK

## wide sternum
an increase in the width of the long flat bone of the chest that articulates with the clavicle and first seven rib pairs (Mammalian Phenotype Ontology, MP_0012279)
Genes: CHUK, DCHS1, FAT4, FGFR3, PDGFRA

## remittent intestinal hemorrhage
loss of blood from the intestines that is characterized by temporary periods of abatement (Mammalian Phenotype Ontology, MP_0000510)
Genes: SLC12A2

## increased urine histidine level
increased excretion of histidine and related imidazole metabolites in urine (Mammalian Phenotype Ontology, MP_0011654)
Genes: HAL

## iris atrophy
Atrophy of the iris. (Human Phenotype Ontology, HP_0001089)
Genes: GPNMB, TYRP1

## intervertebral disk degeneration
Genes: ACAN, KY, NFIX, TP63

## abnormal circulating erythropoietin level
anomalous blood concentration of a sialic acid-containing glycoprotein hormone that enhances erythropoiesis and participates in wound healing; it is formed in the kidney and liver and can be detected in plasma and urine (Mammalian Phenotype Ontology, MP_0011284)
Genes: ANK1, ATP4A, EDN2, EPAS1

## absent lower incisors
missing the lower pair of long teeth that are the most anterior and prominent in the jaw (Mammalian Phenotype Ontology, MP_0004791)
Genes: FST, INHBA, NFIC, PAX9, SATB2

## enlarged adenohypophysis
increased size of the anterior part of the pituitary that secretes a variety of hormones (Mammalian Phenotype Ontology, MP_0008366)
Genes: DRD2, FSHR, LATS1, TCF7L2, TPST2

## increased lymphocyte chemotaxis
any anomaly in the directed movement of a lymphocyte in response to an external stimulus (Mammalian Phenotype Ontology, MP_0011826)
Genes: ACTN4

## absent oligodendrocytes
absence of the neuroglia of the central nervous system that form the insulating myelin sheath of axons in the CNS (Mammalian Phenotype Ontology, MP_0003647)
Genes: NKX2-2, NRG1

## absent cerebellar lobules
missing lobes of the cerebellum (Mammalian Phenotype Ontology, MP_0006098)
Genes: EN1, KCNJ6, NEUROD4

## increased urination frequency
Genes: KCNMA1, UPK3A

## vestibular dark cell degeneration
degeneration or loss of the nonsensory epithelial cells that lie adjacent to the sensory structures in the utricle and in the ampullae at the ends of each of the semicircular canals (Mammalian Phenotype Ontology, MP_0004776)
Genes: LOC102723475

## corneal scarring
Genes: ADAM17, CSTB, EGFR, LMX1B, TGFA

## turbinate hypoplasia
underdevelopment or reduced size, usually due to a reduced number of cells, in the small curved bones that extends horizontally along the lateral wall of the nasal passage (Mammalian Phenotype Ontology, MP_0004477)
Genes: DLX5, PRKRA, ZEB1

## abnormal gabaergic neuron physiology
any functional anomaly of the neurons that utilize gamma-aminobutyric acid as a neurotransmitter (Mammalian Phenotype Ontology, MP_0011987)
Genes: CHRNA7, GRM2, VPS54

## absent conotruncal ridges
absence of the pair of spiral mesenchymal swellings in the primordial ventricular outflow tract, that eventually fuse to form the conotruncal septum, dividing the subvalvular outflow tract and contributing to the membranous interventricular septum (Mammalian Phenotype Ontology, MP_0010586)
Genes: BMP10, HSPG2, VCAN

## corneal abrasion
scraping away or denuding of the corneal surface (Mammalian Phenotype Ontology, MP_0004105)
Genes: FOXC2, ZEB1

## absent pterygoid muscle
absence of either the internal or external or of both pterygoid muscles (Mammalian Phenotype Ontology, MP_0004238)
Genes: TBX1

## decreased circulating antidiuretic hormone level
less than the normal concentration of the peptide hormone in the blood that is normally released by the neurohypophysis to control water metabolism and balance by regulating water loss; it also contracts smooth muscle (Mammalian Phenotype Ontology, MP_0005611)
Genes: TRPV4

## absent cajal-retzius cell
the absence of a distinct population of large, bipolar cells, distributed in a continuous band along the marginal zone of the cortex extending to the molecular layer of the dentate gyrus (Mammalian Phenotype Ontology, MP_0000344)
Genes: PRX, TP73

## increased excitatory postsynaptic current amplitude
increase in the size (height or maximum displacement) of the evoked excitatory postsynaptic current wave (Mammalian Phenotype Ontology, MP_0011269)
Genes: EIF4EBP2, NLGN3, SPTBN2

